regulation of cGMP biosynthetic process (GO:0030826)
Caenorhabditis elegans, WormEnrichr library GO Biological Process AutoRIF

Set type: genes linked to the term through PubMed papers that mention both

Genes (52):
gcy-9 hda-2 ins-1 tax-2 gcy-18 gcy-34 nsy-7 Y45F10C.2 cmk-1 hda-4 rgs-3 F46C5.9 egl-4 kin-29 gcy-12 ain-1 daf-16 daf-9 gcy-8 saeg-1 gcy-28 rgs-2 daf-12 odr-1 gcy-33
unc-3 npr-9 unc-43 gcy-27 pde-2 gcy-23 daf-28 lite-1 hsf-1 kin-2 hmbx-1 crh-1 daf-7 wsp-1 daf-11 str-2 gpa-3 saeg-2 ncs-1 pde-1 daf-3 flp-19 ins-7 lin-42 mef-2
tax-4 kcc-3
